# condensin complex

Organism: Mus musculus
Source: Gene Ontology annotations
Aspect: cellular component
Evidence codes: IBA biological aspect of ancestor; IDA direct assay; IEA electronic annotation; IPI physical interaction; ISO sequence orthology; ISS sequence or structural similarity; NAS non-traceable author statement; TAS traceable author statement

A multisubunit protein complex that plays a central role in chromosome condensation in meiosis and mitosis.

Genes annotated directly (8):
- Smc2 (structural maintenance of chromosomes 2): part of, NAS PMID:17268547; IDA (part of oocyte) PMID:21795393; IDA PMID:23531880; TAS PMID:23531880; 5 more
- Ncapd2 (non-SMC condensin I complex, subunit D2): part of, NAS PMID:17268547; IDA (part of oocyte) PMID:21795393; TAS PMID:25474630; IBA; 2 more
- Ncapg (non-SMC condensin I complex, subunit G): part of, NAS PMID:17268547; IDA (part of oocyte) PMID:21795393; TAS PMID:25474630; IEA; 2 more
- Smc4 (structural maintenance of chromosomes 4): part of, NAS PMID:17268547; IDA (part of oocyte) PMID:21795393; IDA PMID:23531880; TAS PMID:25474630; 3 more
- Ncapg2 (non-SMC condensin II complex, subunit G2): part of, NAS PMID:17268547; IDA (part of oocyte) PMID:21795393; TAS PMID:25474630; IBA
- Ncaph (non-SMC condensin I complex, subunit H): part of, NAS PMID:17268547; IDA (part of oocyte) PMID:21795393; TAS PMID:23531880; IPI with Ncaph2 PMID:25474630; 3 more
- Ncapd3 (non-SMC condensin II complex, subunit D3): part of, NAS PMID:17268547; IDA (part of oocyte) PMID:21795393; TAS PMID:25474630; IEA; 3 more
- Ncaph2 (non-SMC condensin II complex, subunit H2): part of, NAS PMID:17268547; IDA (part of oocyte) PMID:21795393; IPI with Smc2 PMID:25474630; IBA

Identifier: GO:0000796
Parent terms: is a protein-containing complex; part of chromosome
